# GOBP_NUCLEAR_TRANSCRIBED_MRNA_CATABOLIC_PROCESS_DEADENYLATION_DEPENDENT_DECAY

Organism: Homo sapiens
Source: MSigDB 2026.2.Hs, GO biological process

nuclear-transcribed mRNA catabolic process, deadenylation-dependent decay

Members (67):
- RC3H1 (ring finger and CCCH-type domains 1)
- DHX36 (DEAH-box helicase 36)
- TNRC6C (trinucleotide repeat containing adaptor 6C)
- CNOT6L (CCR4-NOT transcription complex subunit 6 like)
- CNOT2 (CCR4-NOT transcription complex subunit 2)
- CNOT4 (CCR4-NOT transcription complex subunit 4)
- EDC3 (enhancer of mRNA decapping 3)
- LSM5 (LSM5 homolog, U6 small nuclear RNA and mRNA degradation associated)
- CNOT8 (CCR4-NOT transcription complex subunit 8)
- HELZ (helicase with zinc finger)
- TENT4A (terminal nucleotidyltransferase 4A)
- BTG2 (BTG anti-proliferation factor 2)
- ZFP36L2 (ZFP36 like 2 zinc finger CCCH-type)
- TNRC6A (trinucleotide repeat containing adaptor 6A)
- RC3H2 (ring finger and CCCH-type domains 2)
- XRN1 (5'-3' exoribonuclease 1)
- ZFP36 (ZFP36 zinc finger CCCH-type)
- CNOT12 (CCR4-NOT transcription complex subunit 12)
- PDE12 (phosphodiesterase 12)
- ZFP36L1 (ZFP36 like 1 zinc finger CCCH-type)
- LSM6 (LSM6 homolog, U6 small nuclear RNA and mRNA degradation associated)
- CNOT7 (CCR4-NOT transcription complex subunit 7)
- PAN2 (poly(A) specific ribonuclease subunit PAN2)
- LSM2 (LSM2 homolog, U6 small nuclear RNA and mRNA degradation associated)
- IGF2BP1 (insulin like growth factor 2 mRNA binding protein 1)
- LSM3 (LSM3 homolog, U6 small nuclear RNA and mRNA degradation associated)
- PABPN1L (PABPN1 like, cytoplasmic)
- NOCT (nocturnin)
- SAMD4A (sterile alpha motif domain containing 4A)
- LSM1 (LSM1 homolog, mRNA degradation associated)
- SYNCRIP (synaptotagmin binding cytoplasmic RNA interacting protein)
- DCP1B (decapping mRNA 1B)
- CNOT11 (CCR4-NOT transcription complex subunit 11)
- PARN (poly(A)-specific ribonuclease)
- DCP2 (decapping mRNA 2)
- HNRNPU (heterogeneous nuclear ribonucleoprotein U)
- CNOT6 (CCR4-NOT transcription complex subunit 6)
- YBX1 (Y-box binding protein 1)
- TOB1 (transducer of ERBB2, 1)
- DHX9 (DExH-box helicase 9)
- CAPRIN1 (cell cycle associated protein 1)
- PABPC1 (poly(A) binding protein cytoplasmic 1)
- TENT4B (terminal nucleotidyltransferase 4B)
- TNRC6B (trinucleotide repeat containing adaptor 6B)
- PAN3 (poly(A) specific ribonuclease subunit PAN3)
- HNRNPD (heterogeneous nuclear ribonucleoprotein D)
- DDX6 (DEAD-box helicase 6)
- CNOT10 (CCR4-NOT transcription complex subunit 10)
- LSM7 (LSM7 homolog, U6 small nuclear RNA and mRNA degradation associated)
- DCPS (decapping enzyme, scavenger)
- EIF4ENIF1 (eukaryotic translation initiation factor 4E nuclear import factor 1)
- DIS3 (DIS3 exosome endoribonuclease and 3'-5' exoribonuclease)
- CNOT1 (CCR4-NOT transcription complex subunit 1)
- CNOT9 (CCR4-NOT transcription complex subunit 9)
- EDC4 (enhancer of mRNA decapping 4)
- AGO2 (argonaute RISC catalytic component 2)
- LSM4 (LSM4 homolog, U6 small nuclear RNA and mRNA degradation associated)
- PAIP1 (poly(A) binding protein interacting protein 1)
- SAMD4B (sterile alpha motif domain containing 4B)
- PNLDC1 (PARN like ribonuclease domain containing exonuclease 1)
- CPEB3 (cytoplasmic polyadenylation element binding protein 3)
- CNOT3 (CCR4-NOT transcription complex subunit 3)
- PATL2 (PAT1 homolog 2)
- NT5C3B (5'-nucleotidase, cytosolic IIIB)
- DCP1A (decapping mRNA 1A)
- CSDE1 (cold shock domain containing E1)
- PATL1 (PAT1 homolog 1, processing body mRNA decay factor)

Exact source: GO:0000288
